Organism: Danio rerio
Source: Alliance of Genome Resources disease annotations
Evidence codes: IEA electronic annotation

Associated genes (1):
- sos1 (son of sevenless homolog 1 (Drosophila)): implicated via orthology, IEA based on SOS1 (Hsa), Sos1 (Mmu)

Disease: Noonan syndrome 4
A Noonan syndrome that has material basis in heterozygous mutation in the SOS1 gene on chromosome 2p22.
Identifier: DOID:0060582
Synonyms: NS4
Parent terms: is a autosomal dominant disease; is a Noonan syndrome
